GO term: attachment of meiotic spindle microtubules to kinetochore
Species: Caenorhabditis elegans
Database: Gene Ontology annotations
Description: The cellular process in which spindle microtubules become physically associated with the proteins making up the kinetochore complex in meiosis.
Identifier: GO:0051316
Synonyms: attachment of spindle microtubules to meiotic chromosome
Parent terms: is a attachment of spindle microtubules to kinetochore; is a meiotic cell cycle process; part of meiotic metaphase chromosome alignment
Aspect: biological process
Evidence codes: IMP mutant phenotype

Genes annotated directly (4):
- bub-1 (Mitotic checkpoint serine/threonine-protein kinase bub-1): involved in, IMP (occurs in oocyte) PMID:20729837
- hcp-2 (HoloCentric chromosome binding Protein): involved in, IMP (occurs in oocyte) PMID:20729837
- hcp-1 (HoloCentric chromosome binding Protein): involved in, IMP (occurs in oocyte) PMID:20729837
- cls-2 (Protein CLASP-2;TOG domain-containing protein): involved in, IMP (occurs in oocyte) PMID:20729837
